Set: regulation of chromatin organization
Species: Homo sapiens
Database: Harmonizome dataset GO Biological Process Annotations 2015
Description: Any process that modulates the frequency, rate or extent of chromatin organization. (Gene Ontology, GO_1902275)
Link: http://amigo.geneontology.org/amigo/term/GO:1902275
Set type: biological process

Genes (117):
- AICDA (activation induced cytidine deaminase)
- APOBEC1 (apolipoprotein B mRNA editing enzyme catalytic subunit 1)
- ARID5A (AT-rich interaction domain 5A)
- ARRB1 (arrestin beta 1)
- ASXL2 (ASXL transcriptional regulator 2)
- ATG5 (autophagy related 5)
- ATG7 (autophagy related 7)
- BCL6 (BCL6 transcription repressor)
- BCOR (BCL6 corepressor)
- BRCA1 (BRCA1 DNA repair associated)
- BRD7 (bromodomain containing 7)
- CAMK1 (calcium/calmodulin dependent protein kinase I)
- CAMK2D (calcium/calmodulin dependent protein kinase II delta)
- CCNB1 (cyclin B1)
- CDK9 (cyclin dependent kinase 9)
- CHEK1 (checkpoint kinase 1)
- CTBP1 (C-terminal binding protein 1)
- CTCF (CCCTC-binding factor)
- CTCFL (CCCTC-binding factor like)
- CTNNB1 (catenin beta 1)
- CTR9 (CTR9 component of Paf1/RNA polymerase II complex)
- DMRTC2 (DMRT like family C2)
- DNMT1 (DNA methyltransferase 1)
- DNMT3B (DNA methyltransferase 3 beta)
- DPPA2 (developmental pluripotency associated 2)
- EED (embryonic ectoderm development)
- EID1 (EP300 interacting inhibitor of differentiation 1)
- FLCN (folliculin)
- FOXP3 (forkhead box P3)
- GATA2 (GATA binding protein 2)
- GATA3 (GATA binding protein 3)
- GCG (glucagon)
- GFI1B (growth factor independent 1B transcriptional repressor)
- H1-5 (H1.5 linker histone, cluster member)
- HDAC5 (histone deacetylase 5)
- IL1B (interleukin 1 beta)
- IWS1 (interacts with SUPT6H, CTD assembly factor 1)
- JARID2 (jumonji and AT-rich interaction domain containing 2)
- JDP2 (Jun dimerization protein 2)
- KDM1A (lysine demethylase 1A)
- KDM3A (lysine demethylase 3A)
- KDM5A (lysine demethylase 5A)
- KMT2A (lysine methyltransferase 2A)
- KMT2B (lysine methyltransferase 2B)
- LIF (LIF interleukin 6 family cytokine)
- LPIN1 (lipin 1)
- MACROH2A1 (macroH2A.1 histone)
- MAP1S (microtubule associated protein 1S)
- MAPK3 (mitogen-activated protein kinase 3)
- MAPK8 (mitogen-activated protein kinase 8)
- MECP2 (methyl-CpG binding protein 2)
- MEN1 (menin 1)
- MTF2 (metal response element binding transcription factor 2)
- MTHFR (methylenetetrahydrofolate reductase)
- MUC1 (mucin 1, cell surface associated)
- MYB (MYB proto-oncogene, transcription factor)
- MYOCD (myocardin)
- NAP1L2 (nucleosome assembly protein 1 like 2)
- NCOR1 (nuclear receptor corepressor 1)
- NIPBL (NIPBL cohesin loading factor)
- NOC2L (NOC2 like nucleolar associated transcriptional repressor)
- NOS1 (nitric oxide synthase 1)
- OGT (O-linked N-acetylglucosamine (GlcNAc) transferase)
- OTUB1 (OTU deubiquitinase, ubiquitin aldehyde binding 1)
- PADI2 (peptidyl arginine deiminase 2)
- PAF1 (PAF1 component of Paf1/RNA polymerase II complex)
- PARP10 (poly(ADP-ribose) polymerase family member 10)
- PAX5 (paired box 5)
- PAX7 (paired box 7)
- PAXBP1 (PAX3 and PAX7 binding protein 1)
- PAXIP1 (PAX interacting protein 1)
- PHF1 (PHD finger protein 1)
- PHF19 (PHD finger protein 19)
- PPARGC1A (PPARG coactivator 1 alpha)
- PRKD1 (protein kinase D1)
- PRKD2 (protein kinase D2)
- PYGO2 (pygopus family PHD finger 2)
- RAPGEF3 (Rap guanine nucleotide exchange factor 3)
- RNF20 (ring finger protein 20)
- RNF40 (ring finger protein 40)
- RPS6KA4 (ribosomal protein S6 kinase A4)
- RPS6KA5 (ribosomal protein S6 kinase A5)
- RTF1 (RTF1 homolog, Paf1/RNA polymerase II complex component)
- RUVBL2 (RuvB like AAA ATPase 2)
- SART3 (spliceosome associated factor 3, U4/U6 recycling protein)
- SET (SET nuclear proto-oncogene)
- SIN3A (SIN3 transcription regulator family member A)
- SIRT1 (sirtuin 1)
- SKI (SKI proto-oncogene)
- SKIC8 (SKI8 subunit of superkiller complex)
- SNAI2 (snail family transcriptional repressor 2)
- SNCA (synuclein alpha)
- SNW1 (SNW domain containing 1)
- SPI1 (Spi-1 proto-oncogene)
- SREBF1 (sterol regulatory element binding transcription factor 1)
- SUPT6H (SPT6 homolog, histone chaperone and transcription elongation factor)
- TADA3 (transcriptional adaptor 3)
- TAF7 (TATA-box binding protein associated factor 7)
- TAL1 (TAL bHLH transcription factor 1, erythroid differentiation factor)
- TET1 (tet methylcytosine dioxygenase 1)
- TGFB1 (transforming growth factor beta 1)
- TLK1 (tousled like kinase 1)
- TLK2 (tousled like kinase 2)
- TP53 (tumor protein p53)
- TPR (translocated promoter region, nuclear basket protein)
- TRIP12 (thyroid hormone receptor interactor 12)
- TRPS1 (transcriptional repressor GATA binding 1)
- TWIST1 (twist family bHLH transcription factor 1)
- UBE2B (ubiquitin conjugating enzyme E2 B)
- UBE2N (ubiquitin conjugating enzyme E2 N)
- UBR5 (ubiquitin protein ligase E3 component n-recognin 5)
- UCN (urocortin)
- USP17L2 (ubiquitin specific peptidase 17 like family member 2)
- VEGFA (vascular endothelial growth factor A)
- WBP2 (WW domain binding protein 2)
- ZNF335 (zinc finger protein 335)
- ZNHIT1 (zinc finger HIT-type containing 1)
